GO term: snRNA stem-loop binding
Species: Drosophila melanogaster
Database: Gene Ontology annotations
Description: Binding to a stem-loop in a small nuclear RNA (snRNA). An RNA stem-loop is a secondary RNA structure consisting of a double-stranded RNA (dsRNA) stem and a terminal loop.
Identifier: GO:0035614
Synonyms: small nuclear RNA stem-loop binding; snRNA hairpin binding; snRNA hairpin loop binding
Parent terms: is a snRNA binding; is a RNA stem-loop binding
Aspect: molecular function
Evidence codes: IDA direct assay

Genes annotated directly (1):
- snf (sans fille): enables, IDA PMID:20455544
